Organism: Homo sapiens
Source: Harmonizome dataset CTD Gene-Disease Associations
Set type: disease
Association: gene-disease associations by manual literature curation
Measurement: association by literature curation

Genes (1643):
IFT88, ATP7B, CRABP1, NAT2, WDR17, SLC66A3, DCD, GNMT, SLC38A9, HIGD2A, HERC3, IGF2, UGDH, MIR29A, ABL1, LARGE1, KRAS, SCD, AHR, TNF, TGFA, TMEM132D, KRT8, DACT2, CHN2,
SLC40A1, KRT18, SNHG11, CIDEA, HMOX1, IL12B, IL12A, MAPK14, EXOSC2, ASIP, JUN, FHIT, FLCN, PSMA4, ANXA2, ANXA4, ANXA7, BRAF, HRAS, PLS1, TCF4, ADAMTS17, TP53, DDX54, RTP3,
EFNB2, ITIH1, YIF1A, FST, CDKN1B, NUDCD3, TTLL9, ZSCAN22, ATF3, GADL1, TNFSF10, CTNNB1, RAF1, NUDT7, GJB1, CLSTN2, GSTM1, CPT1B, PDRG1, SERPINE1, TNK2, ZDHHC2, TTC39A, HGF, CYP2E1,
PRICKLE2, PPARG, PPARA, NR1H4, NFE2L2, SRMS, IFNA1, SIX3, NDRG1, ABTB3, PTER, TRIO, ACOT1, WSCD1, PTPRO, APCS, NR1I3, PRKCE, IL2, DPP10, ESR1, HEBP2, SLC11A2, NOP16, CCR4,
CDKN2A, HSDL2, HCFC1, LTF, CSF2, CSF3, MYC, SPATA21, CCDC134, GPX3, LINGO2, MYO5B, STAT3, CYP1A2, CYP1A1, CASP3, PCNA, CDKN1A, BAX, CCND1, GSTP1, CAT, BCL2, ALDH1A1, GSTA2,
NQO1, EPHX1, GADD45A, CASP9, ABCC3, CCNB1, GSTM2, FOS, GSTM3, CDK1, GSR, IL6, PTGS2, NFKB1, ABCC2, CYP3A4, CCNG1, IL1B, EGR1, FN1, MKI67, ODC1, FAS, MAPK1, NFKBIA,
BCL2L1, MDM2, IGF1, RELA, IFNG, GSTA3, HSPB1, EGFR, AKR7A3, MAPK3, GPX2, POR, SOD2, TGFB1, VEGFA, IL10, GCLC, NR1I2, CASP8, CYP1B1, DDIT3, GSTA5, SOD1, CCL2, ABCB1,
CDC20, ABCG2, BIRC5, H2AX, TOP2A, GSTT1, MGMT, STMN1, UGT1A6, MAPK8, RB1, CDK2, PARP1, OAT, GSTA4, IGFBP1, ME1, MMP9, GJA1, HSPE1, NOS2, AR, HSPA5, FASN, ABCC1,
CCNA2, GSTA1, CYP3A5, TIMP1, TXNRD1, CYP2B6, GPX1, LPL, ALB, UGT1A1, CCNE1, IGFBP3, XDH, NUPR1, SREBF1, ICAM1, AFP, BTG2, VIM, VCAM1, MMP2, CD14, TSC22D1, HMGB2, CXCL10,
TYMS, HMGCR, DUSP1, CYCS, SPP1, S100A8, SULT1A1, RHOB, APOA4, COL1A1, HMGCS1, EGF, CCN2, GSTM4, IL1A, EHHADH, E2F1, IL4, LGALS3, CDK4, HSPA8, PDIA3, HSPA9, BIRC3, CDH1,
GADD45B, CPT1A, MPO, ABCC4, SLC3A2, APP, G6PC1, APEX1, CCL5, CYP7A1, HSPA1A, ALAS1, CASP7, ABCB4, CFLAR, UBE2C, LEP, UGT2B17, PCK1, EPCAM, GCK, GSS, CCNB2, MAP2K1, APAF1,
EPHX2, CBR1, CDKN1C, PTTG1, INSIG1, CEBPB, TGFB2, ANXA5, CXCL8, ACTB, CD36, AKT1, XIAP, CALR, CYP3A7, CITED2, FABP4, STAT1, RRM2, DNMT1, CYP7B1, MSMO1, GLUL, HIF1A, RAD51,
ANXA3, MT1A, TUBB, RARA, MCL1, CXCL12, CHEK1, ASS1, ID2, BAD, HMGCS2, SDS, ESR2, ID1, SULT2A1, PHLDA3, NRP1, SLC10A1, BHMT, DPYD, CDKN3, ACOX1, GSTT2, HSP90AA1, ECI1,
TMSB10, A2M, COL3A1, JUNB, GSK3B, CES2, BRCA1, FMO1, GDF15, GPT, S100A10, APOB, DUSP6, SLC16A1, SRC, NR3C1, ACSL3, ATP2A2, HSPH1, CLU, C1S, GSTM5, CASP6, SQLE, TFRC,
SLC2A2, VLDLR, KIF20A, HSPD1, FDPS, AURKA, LHB, RARB, PSMB4, GAPDH, IGFBP2, ENC1, NUSAP1, DNMT3A, TNFRSF1A, WEE1, FABP1, ELOVL6, NPM1, DDIT4, ASNS, HPRT1, ACSL1, CTSL, MMP3,
PROM1, SERPINA7, CTSD, CYP4A11, SRXN1, GCLM, CDKN2B, PRC1, PDK4, MCM6, MAD2L1, COL18A1, GADD45G, PLK1, ACLY, ACO1, CYB5R3, BID, DECR1, AURKB, CYB5A, PEX11A, CD44, CASP2, ENPP2,
CDO1, SDC2, ABCC6, TIMP2, FASLG, HSD11B1, TGFBR2, ZMAT3, IER3, HAO2, CYP19A1, PLSCR1, HSD17B4, ANGPTL4, CXCL1, TPM1, CCND2, SLC27A2, FDFT1, TRIB3, CD9, RAD51AP1, PPARGC1A, ACAA2, HAL,
PTEN, ACTA2, THBS1, STAR, ACACB, CENPE, S100A9, APOE, SLC22A5, CYP26A1, PTGS1, MAPK9, BAK1, GHR, RGN, SCARB1, CTSS, NEDD9, HDC, INHBA, SESN2, NRG1, PRLR, KEAP1, CEBPA,
PKLR, HNF4A, FMO5, CRYAB, TK1, BLVRB, LY6D, ARG1, ACADL, F3, PSAT1, MAP2K6, G0S2, BCL6, RXRA, RGS2, XBP1, TXNIP, COL1A2, SLC7A5, CDC25C, FADS1, FOXO3, APOA1, PON1,
CP, DHFR, IFRD1, TAP1, HSD17B2, CAPN2, PRDX6, LGALS1, ALAS2, CCT3, KIF23, PSMA1, EIF4EBP1, HSP90B1, EEF2, GOT1, DBI, DDAH1, ACOT2, EEF1G, SPAG5, IGF1R, PSMA5, CD74, ATF5,
SLC2A1, PRDX1, SLC7A11, SLCO2A1, BDH1, PHGDH, P4HB, CXCR4, TTR, FGF21, BTG1, KLF4, BNIP3, IRS1, CCN1, ECH1, PLTP, RSAD2, CTH, ABCB11, CCND3, CDC6, ACOX2, DCN, DNAJB4,
MGST1, CTSB, LCN2, SP1, ATP5F1B, EDN1, PAPSS2, NFIA, PSMC2, NOX4, PLAU, DNAJA1, TAT, HSPA1B, IGFALS, SRD5A1, ABCG5, ACADM, APOC1, NOS3, SLC20A1, GAS6, CXCL2, UCP2, THRSP,
MVD, FKBP4, GULOP, PSMB5, IDI1, RPL6, S100A11, COL6A3, BCL2L11, DIABLO, PLK2, GATA3, PSMB3, IKBKB, FADS2, RRM1, MTOR, CD63, FGF1, CYP17A1, CASP12, NR1D2, DBP, IL18, CPT2,
EFNA1, LDHA, G6PD, ANXA1, PTPRD, CES3, PRKCD, PDIA4, PTP4A1, SULT1C2, MAPT, ALDOA, PRKCA, ADH4, CISH, VNN1, PSMD1, GFRA1, CYP51A1, CHEK2, SULT1E1, PLD1, MCM5, PSMC5, PSMA7,
PRDX2, F2, FABP5, PMAIP1, BMAL1, SLC25A4, HTRA1, APOC3, ZWINT, RACGAP1, RPSA, CHUK, NAP1L1, NAT8, HAMP, ABCC5, SLC29A1, NOTCH1, TGM2, PLPP3, SGK1, PIR, DHRS3, AOX1, CDC25B,
TGFB3, FOSL1, CYP11A1, ABCA1, LDHB, SOCS2, PLAT, ENO1, CDCA8, FLT1, ERBB2, NFIL3, CLDN1, ALDH2, HDAC1, PAICS, TKT, GPAM, MAT1A, MARCKS, ALAD, ATF4, INMT, PSMC1, CX3CL1,
CDKN2C, FBP1, PSMB1, PC, PSMA2, SMAD3, ALDH3A1, ENTPD5, JAK1, SLCO1B3, SMAD7, NME1, BBC3, ALCAM, CDC34, DNAJB9, NR1H3, ID3, CENPF, KLF6, AGT, FGA, NAMPT, WNT4, DNAJC3,
KRT19, NR4A1, PIM1, ADD3, ALPL, XRCC1, SOCS3, SOAT1, RORA, AKAP12, CREBBP, TXNL1, RRM2B, TPD52, ACACA, THRA, SLC22A1, MT2A, SCD5, CA3, SLC6A6, PPP3CA, KDR, GPX4, CBS,
ADIPOQ, BIRC2, UNG, CCNG2, MFGE8, NOL3, LBP, HSF1, MBP, TFF1, DMGDH, EZR, HSD3B1, NR1D1, CCNE2, CASP4, IL1R2, AK4, SFN, GSTK1, LGALS3BP, TIMM10B, ATP6V1D, TNFAIP3, PGD,
FKBP5, FGB, PBK, GLRX, CCNF, KIF11, XRCC5, ECHS1, RTN4, LIFR, SHCBP1, ACSL5, CREM, DLAT, EEF1A1, AGTR1, HADH, TIMP3, VWF, UBC, CHAC1, LIG1, SELENOP, HBB, LMCD1,
FSHB, NT5DC2, RBPMS, HSPA4, UBD, MDH1, PDCD4, IL1R1, TF, GLS2, LIPC, IRF1, DPP4, CDCA3, ECT2, BSG, LSS, PTPRF, ATP1B1, MCM2, DUT, ACAT1, PCK2, NEK2, SLC1A5,
PPARD, ALDH1B1, ACADVL, INSIG2, SDC1, MAP2K2, AKR1B10, CDH2, MAP1LC3B, TNFRSF10B, TNC, TSPO, CYP8B1, SLC22A7, GJB2, DNMT3B, MTHFD2, MCM7, CYP2C8, HTATIP2, ADH1A, UNC5B, USP18, KRT23, BDNF,
CSTB, LCAT, NHERF1, SORT1, CYP2C9, TH, DSC2, CLDN7, ST3GAL5, TAGLN, TYMP, FOXM1, MAF, CREB1, LEPR, GMNN, S1PR1, OGG1, GFAP, XRCC3, SLC7A2, H1-0, COL4A1, SLC22A8, ACAT2,
EIF5, F5, SMAD2, PNPLA2, CRP, CA2, PPP1R15A, ATM, GSN, GRB10, BMP4, ITGB1, SERPINH1, CAV1, LRP1, GPD2, RASD1, PLIN2, HMMR, SOX4, IFIT1, PROC, GTSE1, ASF1B, CDC42,
VDAC1, PTK2, PF4, IKBKG, POLE2, TUBB6, NFIB, MMP1, IMPACT, DGAT2, SERINC3, IDE, MAOA, CKAP2, AHCY, DAD1, SPC25, CTSC, UGCG, KIF2C, IGFBP5, NR0B2, ITPR1, PFKFB1, RPS27L,
PRNP, PDGFA, CYP2A6, XPC, DHCR7, DIO1, ACY1, SLC19A2, UGP2, EMP1, AMACR, LPIN1, GGT1, LDLR, TLR4, RPS6, SDHA, RASSF1, ABCD3, COX5A, FOXQ1, SERPINB2, DHCR24, CCN4, ACOT4,
TUBA1A, PHLDA1, RGS16, CASP1, TNFRSF12A, TPM3, C9, FGF2, AP3S1, HNRNPA1, ATP5PO, CLDN4, ITGB2, GCH1, F2R, SLC25A30, RPS15A, TFPI2, HSPA2, AQP1, RFC4, SLC27A1, ATP5F1A, ASPM, SERPINA6,
PCTP, SP3, ETFA, SFXN1, S100A4, SLC25A20, CD47, KPNA2, ISG15, SMC2, PRKCB, H1-2, RFC3, SERPINE2, NUCLEOLIN, TFPI, MET, EPO, MELK, RPS19, ALDH3A2, ECE1, ERP29, ARRDC3, OSGIN1,
ORM1, CSTF3, RBP1, ACADS, NDUFS1, RPL23, YWHAG, MTUS1, TST, ADM, MMP12, NFKB2, AQP9, SORD, XPA, LITAF, CYBB, CCL3, SCNN1A, HSPB8, SDC4, HSD17B6, ALDOB, TNS1, PSMC4,
COQ8A, AREG, COMT, SPARC, TERT, STIP1, SLCO2B1, MAT2A, DGAT1, BIK, CENPA, AIFM1, PCSK9, ST6GAL1, NOLC1, SRM, TMEM97, TFF3, FUBP1, CD151, CRYL1, FABP3, PZP, RFC5, DMBT1,
SGMS1, DBN1, MBL2, PRKCZ, FHL1, ANPEP, LEF1, SMAD1, ALDH7A1, ANLN, MYH10, UHRF1, RAD50, SLC13A3, PLAUR, CD52, RPA1, DTYMK, TSPAN8, HSP90AB1, CCL20, HSPA4L, SERPINA3, HADHA, RXRG,
SULF2, PSRC1, NRAS, FGG, DDC, SHMT1, SPON1, SLC25A10, FEN1, F7, NDRG2, AKT2, CDH17, PRKD3, APRT, DNAJB1, HACL1, KLKB1, CAMK2B, RPS24, CD81, CYP4B1, HELLS, NGF, TMPO,
ERBB3, UGT1A9, GBE1, ZBTB20, BGN, NNMT, MGST3, AQP3, GAS1, LY6E, PKM, CFH, FGFR4, BCL2A1, IL33R, AKR1A1, ALOX5AP, GLS, FANCG, RANBP1, PACSIN2, IRS2, VCP, PNRC1, LAMA5,
KLF2, RBP4, ZFP36L1, TACC3, APOA2, TRIP13, HSD11B2, HES1, BHLHE40, TP53INP1, ASGR1, INHBE, SAT1, SLC38A2, ADA, LGALS8, PSMC6, FCGR2A, TSC22D3, NR2F2, MAP2K3, SLC1A4, CD24, SLC37A4, ASPH,
CSRP2, ESPL1, GSTO1, PER2, MCM3, ICA1, SQSTM1, YBX3, CPD, TRIM24, CD3D, TRAF3, CTPS1, C6, BUB1, MCM4, GUSB, PMP22, TUBA4A, DSP, NET1, TNNC1, MGP, TJP1, CD38,
MSH2, RNASE4, PTGR1, MMP13, TNFRSF21, TRAF2, PLK4, ELF3, PGR, THNSL2, PEMT, PTMS, SPSB1, TBL1XR1, MASP1, CYP2D6, SLC6A12, RPL15, RAB3D, RPL10A, PFKP, JUND, RBBP4, CDK6, OTC,
QSOX1, ARHGDIB, CEACAM1, EIF2S1, ACO2, BUB1B, REEP6, PDGFRB, HBEGF, NKAIN1, FKBP1A, PROCR, IL7, CPS1, ASB13, CUL5, FHL2, PPP1R3C, TTK, RAN, BNIP3L, HERPUD1, STOM, ALDH1L1, IVD,
ATP5MC1, SUCLG1, ACHE, INSR, PSMB8, NUF2, COL5A2, HADHB, AKAP9, PLA2G12A, RAD54L, SLC38A4, KLF5, WNT5A, SELENBP1, FYN, ACSL4, MAFF, MYBBP1A, CXCL5, INCENP, PSMB10, CHAF1B, MME, PDIA6,
ADRB3, PEBP1, NUCB2, CD40, KLF9, C3, RPL17, ELOVL3, RRS1, IGFBP4, GPAT3, COL12A1, GRPEL1, PDLIM1, PGRMC1, NCAPG, TUBA8, CES1, LTBP4, LACTB2, ABHD14B, TXN, PLG, NES, IRF7,
P2RX4, TSKU, EI24, SNX10, EIF2S2, BAAT, TNFSF9, SERPINF1, AVPR1A, PSMD12, CD8A, CEP55, FAH, CLPX, PI4K2B, BMP2, STAT5A, PER1, E2F8, RHOA, FGD4, RTKN, CKS2, GSTZ1, IL33,
NFIX, PFN2, CREG1, SLC6A13, FBXO30, ATP5IF1, SET, SKIC8, DST, RAMP1, ATP6V1A, PSME1, CYBA, ITGA6, CALM1, ERCC1, PAH, RND1, AXL, PPP2CA, SLC43A1, SLC4A4, TMSB4X, AHSG, SMC4,
TDO2, ATP8B1, CROT, CSRP3, IVNS1ABP, TUBB2B, CTSE, DAPK1, HP, VEGFB, IDH1, KLF13, KLF10, TOR3A, EMP2, DDR1, STK17B, TRAP1, POMC, LOX, BCL3, NAT1, PDGFRA, NCF2, YWHAB,
PAFAH1B1, PRMT1, NSDHL, FMO2, FTH1, TLR2, NRBP2, FPGS, ARG2, NR2F6, CD4, ATP2B2, RPS3, MUC1, CRAT, AKR1B1, RFC1, CD37, ATOX1, CHTF18, ACTG1, CST3, FANCC, BDH2, PMVK,
UCK2, CCN5, POLD1, BCAT1, MYL9, RPS3A, ZEB2, DDIT4L, E2F3, CYP2F1, STARD4, GPLD1, SERP1, LAMB3, BTG3, CD59, NCAPH, FBXO32, APOF, ABCG8, RPS4X, CEBPD, PCSK6, MKNK2, ACAA1,
MAP4K4, CRIP2, UQCRC1, LMNB1, ORM2, MYO1B, SHC1, TPI1, PGK1, NECTIN3, COX6A1, FNDC3B, NUP58, LPIN2, IDH2, DCT, BASP1, CDCA7, PLA1A, ETFB, PSMC3, CDA, APLP2, SLC17A1, CLYBL,
LTBP2, MPDZ, PLA2G2A, MMP7, UCP1, HMGB1, CR1L, INHBC, PAFAH2, CIRBP, CPQ, PRL, PSMA6, IL1RN, ROCK1, CLK1, KYNU, FBXO5, ELOVL5, AGXT, OPTN, CAV2, AGR2, KIF22, NR1H2,
COL4A2, EIF4E, YWHAZ, DUSP4, MRAP, TNFRSF11B, CRABP2, DFFA, FABP2, SLC6A9, CYLD, SUCLG2, DCK, GRB14, ZEB1, SLC2A5, TGIF1, AP3M1, ASAH2, RPS18, LYSMD2, ABCG1, GPNMB, FGFR2, PSMB9,
CYP26B1, MTTP, ANGPT1, RPS6KB1, PTPN21, NT5E, KCNN2, IL2RB, ATP1B3, CELF2, CHORDC1, GDA, PSMD4, PLAA, APOH, ECM1, RDH11, CSE1L, PRKAB1, DDT, RIDA, ETFDH, TUBA1C, IL15RA, SLC1A2,
CKS1B, ASAH1, SLC39A8, BACE1, NPPA, GATA6, SNCA, H2AZ1, LOXL1, ADH7, EIF4A2, GLA, SORL1, F8, JAK2, UGT2A3, MAP4, LTA4H, ANP32E, DKK3, PCOLCE, CGREF1, RCAN2, GAMT, DUSP10,
MVP, ME3, HMGN1, NDUFS8, BCKDHA, SFPQ, ATF2, CCL7, SLC30A1, PCSK5, SERPINB5, PRKACA, BAMBI, ENPP1, MIF, OCLN, CFD, GBP2, UCP3, ID4, HECTD1, EVI2A, PPAT, SLC13A2, RORC,
ABHD2, MMD, PAQR9, PKIB, DYNLL2, ASGR2, IL13, SESN1, FCGR2B, ERRFI1, CDCA5, AS3MT, IHH, SLC34A2, ANXA6, SAA3P, SELENOW, SULT1B1, ACTC1, PDK1, UCHL1, PIK3R1, SLC1A3, FBP2, APOA5,
CTTN, RHEB, RPS7, LMNA, HPGD, BRCA2, GLUD1, MYBL2, HNRNPA2B1, CFI, AIF1, ITGB6, DYNLL1, CALD1, KIF15, KIF20B, IFITM1, ZBTB16, PXMP2, SLC20A2, RAD18, ADSS2, UPP2, PKMYT1, APH1B,
SREBF2, SCP2, RBL1, GNE, ASL, FDX1, TMT1A, PON3, UQCRC2, CTSH, ANKRD1, ZFP36, NMT2, PHLDA2, BTF3, KLHL24, TNNI2, KALRN, MCM10, PCP4L1, UGT1A7, FADD, ADRA1B, CFB, PFKFB3,
RBM3, P4HA1, LRAT, COL6A2, HNRNPK, ABHD4, MPG, INS, CYP2C18, NPDC1, MPRIP, PTPRS, OPLAH, IL5, ADIPOR2, GPD1, FABP7, EDNRB, PLCB1, MMP14, C4A, TOB1, SLC16A6, SLK, POLD4,
GALM, TM4SF4, MAPRE1, CRYM, PTPRE, ATG7, DECR2, CYP2C19, GCNT2, WWOX, NOTCH2, AQP7, POLG, TPP1, GPT2, CMBL, POU2F1, PYGL, EGLN3, NTF3, SPHK1, CIT, MORF4L2, EZH2, LAMC2,
EXO1, MYH6, IFI30, GRK5, CSNK2A2, EIF1, TIMELESS, IFITM3, LAPTM5, PABPC1, ACTN4, HNRNPAB, NEFL, PIGR, NGEF, TFDP1, POLB, SHH

Set: Liver Neoplasms
Link: http://ctdbase.org/detail.go?type=disease&acc=MESH:D008113
